Ventral, Brain
Danio rerio, singleCellBase

Papers: Comprehensive Identifification and Spatial Mapping of Habenular Neuronal Types Using Single-Cell RNA_x0002_Seq
Tissue: Brain

Markers, PMID 29576475 (1):
- aoc1 (amine oxidase copper containing 1)
